Organism: Homo sapiens
Source: GTRD 20.06 (part 13 of 14)
Method: at least one ChIP-seq meta-cluster of the factor in the promoter, -1000 to +100 bp from the transcription start site

Bound genes, continued:
RPS27AP19, RPS27AP3, RPS27AP4, RPS27AP6, RPS27AP8, RPS27L, RPS27P1, RPS27P18, RPS27P28, RPS27P5, RPS28, RPS29, RPS29P10, RPS29P14, RPS29P31, RPS29P4, RPS2P1, RPS2P10, RPS2P11, RPS2P13, RPS2P16, RPS2P17, RPS2P18, RPS2P19, RPS2P20,
RPS2P21, RPS2P23, RPS2P24, RPS2P28, RPS2P3, RPS2P31, RPS2P32, RPS2P33, RPS2P34, RPS2P38, RPS2P4, RPS2P40, RPS2P42, RPS2P45, RPS2P46, RPS2P48, RPS2P5, RPS2P50, RPS2P51, RPS2P52, RPS2P54, RPS2P57, RPS2P6, RPS2P7, RPS2P8,
RPS3, RPS3A, RPS3AP10, RPS3AP18, RPS3AP19, RPS3AP20, RPS3AP26, RPS3AP28, RPS3AP32, RPS3AP34, RPS3AP36, RPS3AP46, RPS3AP7, RPS3P1, RPS3P2, RPS3P5, RPS4X, RPS4XP11, RPS4XP12, RPS4XP13, RPS4XP14, RPS4XP16, RPS4XP18, RPS4XP7, RPS4XP8,
RPS4Y1, RPS4Y1P1, RPS5, RPS5P4, RPS5P5, RPS5P6, RPS6, RPS6KA1, RPS6KA2, RPS6KA2-IT1, RPS6KA3, RPS6KA4, RPS6KA5, RPS6KA6, RPS6KB1, RPS6KB2, RPS6KC1, RPS6KL1, RPS6P12, RPS6P14, RPS6P17, RPS6P21, RPS6P23, RPS6P3, RPS7,
RPS7P1, RPS7P10, RPS7P11, RPS7P7, RPS7P9, RPS8, RPS8P1, RPS8P7, RPS8P8, RPS8P9, RPS9, RPS9P2, RPS9P4, RPSA, RPSAP16, RPSAP17, RPSAP2, RPSAP25, RPSAP28, RPSAP31, RPSAP36, RPSAP46, RPSAP49, RPSAP55, RPSAP65,
RPSAP70, RPSAP71, RPSAP72, RPSAP74, RPTOR, RPUSD1, RPUSD2, RPUSD3, RPUSD4, RRAD, RRAGA, RRAGB, RRAGC, RRAGC-DT, RRAGD, RRAS, RRAS2, RRBP1, RRBP1P1, RREB1, RRH, RRM1, RRM2, RRM2B, RRM2P2,
RRN3, RRN3P1, RRN3P4, RRP1, RRP12, RRP15, RRP1B, RRP36, RRP7A, RRP7BP, RRP8, RRP9, RRS1, RRS1-DT, RSAD1, RSAD2, RSBN1, RSBN1L, RSF1, RSKR, RSL1D1, RSL24D1, RSPH1, RSPH1-DT, RSPH10B2,
RSPH14, RSPH3, RSPH4A, RSPH6A, RSPH9, RSPO1, RSPO2, RSPO3, RSPO4, RSPRY1, RSRC1, RSRC2, RSRP1, RSU1, RSU1P3, RTBDN, RTBDN-AS1, RTCA, RTCB, RTEL1, RTEL1-TNFRSF6B, RTEL1P1, RTF1, RTF2, RTKN,
RTKN2, RTL10, RTL3, RTL5, RTL6, RTL8A, RTL8B, RTL8C, RTL9, RTN1, RTN2, RTN3, RTN4, RTN4IP1, RTN4R, RTN4RL1, RTN4RL1-AS1, RTN4RL2, RTP2, RTP3, RTP4, RTP5, RTRAF, RTTN, RUBCN,
RUBCNL, RUFY1, RUFY2, RUFY3, RUFY4, RUMY1, RUMY2, RUNDC1, RUNDC3A, RUNDC3B, RUNX1T1, RUNX2, RUNX3, RUSC1, RUSC1-AS1, RUSC2, RUSF1, RUSF1-DT, RUVBL1, RUVBL1-AS1, RUVBL2, RWDD1, RWDD2A, RWDD2B, RWDD3,
RWDD3-DT, RWDD4, RXFP1, RXFP3, RXFP4, RXRA, RXRB, RXRG, RXYLT1, RXYLT1-AS1, RYK, RYR1, RYR2, RYR3, RYR3-DT, S100A1, S100A10, S100A11, S100A12, S100A13, S100A14, S100A15A, S100A16, S100A2, S100A3,
S100A4, S100A5, S100A6, S100A7, S100A7A, S100A8, S100A9, S100B, S100G, S100P, S100PBP, S100Z, S1PR1, S1PR2, S1PR3, S1PR4, S1PR5, SAA1, SAA2, SAA2-SAA4, SAAL1, SAC3D1, SACK1A, SACK1A-AS1, SACK1B,
SACK1C, SACK1D, SACK1E, SACK1F, SACK1G, SACK1H, SACM1L, SACS, SAE1, SAFB, SAFB2, SAG, SAGE1, SAILR, SALL1, SALL2, SALL3, SALL4, SALL4P3, SALL4P4, SALL4P5, SALRNA2, SAMD10, SAMD11, SAMD11P1,
SAMD12, SAMD13, SAMD14, SAMD15, SAMD3, SAMD4A, SAMD4B, SAMD5, SAMD7, SAMD8, SAMD9, SAMD9L, SAMHD1, SAMM50, SAMMSON, SAMSN1, SAMSN1-AS1, SAMTOR, SANBR, SAP130, SAP18, SAP18P3, SAP25, SAP30, SAP30-DT,
SAP30BP, SAP30BP-AS1, SAP30L, SAP30L-AS1, SAPCD1, SAPCD2, SAR1A, SAR1B, SARAF, SARDH, SARM1, SARNP, SARS1, SARS2, SART1, SART3, SASH1, SASH3, SASS6, SAT1, SAT1-DT, SAT2, SATB1, SATB2, SATB2-AS1,
SAV1, SAXO1, SAXO2, SAXO3, SAXO4, SAXO5, SAXO6, SAYSD1, SBDS, SBDSP1, SBF1, SBF1P1, SBF2, SBF2-AS1, SBK1, SBK2, SBK3, SBNO1, SBNO1-AS1, SBNO2, SBSPON, SC5D, SCAANT1, SCAF1, SCAF11,
SCAF4, SCAF8, SCAI, SCAMP1, SCAMP1-AS1, SCAMP2, SCAMP3, SCAMP4, SCAMP5, SCAND1, SCAND3, SCAND3-AS1, SCAP, SCAPER, SCARA3, SCARA5, SCARB1, SCARB2, SCARF1, SCARF2, SCARNA1, SCARNA13, SCARNA16, SCARNA17, SCARNA18B,
SCARNA2, SCARNA20, SCARNA21, SCARNA22, SCARNA6, SCARNA8, SCART1, SCAT1, SCAT2, SCAT8, SCCPDH, SCD, SCD5, SCDAL, SCFD1, SCFD2, SCFD2-AS1, SCG2, SCG3, SCG5, SCGB1A1, SCGB1C1, SCGB1D4, SCGB1D5P, SCGB2A1,
SCGB3A1, SCGN, SCHIP1, SCHLAP1, SCIMP, SCIN, SCIRT, SCLT1, SCLY, SCMH1, SCMH1-DT, SCML1, SCML2, SCML4, SCN11A, SCN1A, SCN1B, SCN2A, SCN3A, SCN3B, SCN4A, SCN4B, SCN5A, SCN7A, SCN8A,
SCN9A, SCNN1A, SCNN1B, SCNN1D, SCNN1G, SCO1, SCO2, SCOC, SCP2, SCPEP1, SCRIB, SCRN1, SCRN2, SCRN3, SCRT1, SCRT2, SCT, SCTR, SCTR-AS1, SCUBE1, SCUBE1-AS1, SCUBE1-AS2, SCUBE2, SCUBE3, SCX,
SCYL1, SCYL2, SCYL2P1, SCYL3, SDAD1, SDAD1-AS1, SDAD1P1, SDC1, SDC2, SDC3, SDC4, SDCBP, SDCBP2, SDCBP2-AS1, SDCCAG8, SDE2, SDF2, SDF2L1, SDF4, SDHA, SDHAF1, SDHAF2, SDHAF3, SDHAF4, SDHAP1,
SDHAP2, SDHAP3, SDHAP4, SDHB, SDHBP1, SDHC, SDHD, SDK1, SDK1-AS1, SDK2, SDR16C5, SDR39U1, SDR42E1, SDS, SDSL, SEC11A, SEC11C, SEC13, SEC14L1, SEC14L2, SEC14L3, SEC14L4, SEC14L5, SEC16A, SEC1P,
SEC22A, SEC22B, SEC22C, SEC23A, SEC23A-AS1, SEC23B, SEC23IP, SEC24A, SEC24AP1, SEC24B, SEC24B-AS1, SEC24C, SEC24D, SEC31A, SEC31B, SEC61A1, SEC61A2, SEC61B, SEC61G, SEC61G-DT, SEC62, SEC63, SECISBP2, SECISBP2L, SECTM1,
SEH1L, SEL1L, SEL1L2, SEL1L3, SELE, SELENBP1, SELENOF, SELENOH, SELENOI, SELENOK, SELENOM, SELENON, SELENOO, SELENOOLP, SELENOP, SELENOS, SELENOT, SELENOV, SELENOW, SELL, SELP, SELPLG, SEM1, SEMA3A, SEMA3B,
SEMA3C, SEMA3D, SEMA3E, SEMA3F, SEMA3F-AS1, SEMA3G, SEMA4A, SEMA4B, SEMA4C, SEMA4D, SEMA4F, SEMA4G, SEMA5A, SEMA5B, SEMA6A, SEMA6A-AS1, SEMA6A-AS2, SEMA6B, SEMA6C, SEMA6D, SEMA7A, SEMG1, SENCR, SENP1, SENP2,
SENP3, SENP5, SENP6, SENP7, SENP8, SEPHS1, SEPHS1P6, SEPHS2, SEPSECS, SEPTIN1, SEPTIN10, SEPTIN11, SEPTIN2, SEPTIN3, SEPTIN4, SEPTIN4-AS1, SEPTIN5, SEPTIN6, SEPTIN7, SEPTIN7-DT, SEPTIN7P1, SEPTIN7P11, SEPTIN7P12, SEPTIN7P13, SEPTIN7P2,
SEPTIN7P3, SEPTIN7P6, SEPTIN7P8, SEPTIN7P9, SEPTIN8, SEPTIN9, SEPTIN9-DT, SERAC1, SERBP1, SERF2, SERGEF, SERHL, SERHL2, SERINC1, SERINC2, SERINC3, SERINC4, SERINC5, SERP1, SERP2, SERPINA1, SERPINA10, SERPINA13P, SERPINA2, SERPINA4,
SERPINA5, SERPINA6, SERPINA9, SERPINB1, SERPINB10, SERPINB11, SERPINB2, SERPINB5, SERPINB6, SERPINB7, SERPINB8, SERPINB8P1, SERPINB9, SERPIND1, SERPINE1, SERPINE2, SERPINE3, SERPINF1, SERPINF2, SERPING1, SERPINH1, SERPINI1, SERTAD1, SERTAD2, SERTAD3,
SERTAD3-AS1, SERTAD4, SERTM1, SERTM2, SESN1, SESN2, SESN3, SESTD1, SET, SETBP1, SETBP1-DT, SETD1A, SETD1B, SETD2, SETD3, SETD4, SETD5, SETD6, SETD9, SETDB1, SETDB2, SETMAR, SETP11, SETX, SEZ6,
SEZ6L, SEZ6L2, SF1, SF3A1, SF3A2, SF3A3, SF3B1, SF3B2, SF3B3, SF3B4, SF3B5, SF3B6, SFI1, SFMBT1, SFMBT2, SFN, SFPQ, SFR1, SFRP1, SFRP2, SFRP4, SFRP5, SFSWAP, SFT2D1, SFT2D2,
SFT2D3, SFTA1P, SFTA2, SFTA3, SFTPA1, SFTPB, SFTPC, SFTPD, SFXN1, SFXN2, SFXN3, SFXN4, SFXN5, SGCA, SGCB, SGCE, SGCZ, SGF29, SGIP1, SGK1, SGK2, SGK3, SGMS1, SGMS2, SGO1,
SGO2, SGPL1, SGPP1, SGPP2, SGSH, SGSM1, SGSM2, SGSM3, SGTA, SGTB, SH2B1, SH2B2, SH2B3, SH2D1A, SH2D2A, SH2D3A, SH2D3C, SH2D4A, SH2D4B, SH2D5, SH2D6, SH2D7, SH3BGR, SH3BGRL, SH3BGRL2,
SH3BGRL3, SH3BP1, SH3BP2, SH3BP4, SH3BP5, SH3BP5L, SH3D19, SH3GL1, SH3GL1P1, SH3GL2, SH3GL3, SH3GLB1, SH3GLB2, SH3KBP1, SH3PXD2A, SH3PXD2A-AS1, SH3PXD2B, SH3RF1, SH3RF2, SH3RF3, SH3TC1, SH3TC2, SH3TC2-DT, SH3YL1, SHANK1,
SHANK2, SHANK2-AS1, SHARPIN, SHB, SHBG, SHC1, SHC2, SHC3, SHC4, SHCBP1, SHCBP1L, SHD, SHE, SHF, SHFL, SHH, SHISA2, SHISA3, SHISA4, SHISA5, SHISA6, SHISA7, SHISA8, SHISA9, SHISAL1,
SHISAL2A, SHISAL2B, SHKBP1, SHLD1, SHLD2, SHLD3, SHMT1, SHMT2, SHOC1, SHOC2, SHOX2, SHPK, SHPRH, SHQ1, SHROOM1, SHROOM2, SHROOM3, SHTN1, SI, SIAE, SIAH1, SIAH2, SIAH3, SIDT1, SIDT2,
SIGIRR, SIGLEC1, SIGLEC10, SIGLEC11, SIGLEC12, SIGLEC14, SIGLEC15, SIGLEC16, SIGLEC17P, SIGLEC5, SIGLEC6, SIGLEC7, SIGLEC8, SIGLEC9, SIGLECL1, SIGMAR1, SIK2, SIK3, SIKE1, SIL1, SIM1, SIM2, SIMC1, SIN3A, SIN3B,
SINHCAF, SIPA1, SIPA1L1, SIPA1L1-AS1, SIPA1L2, SIPA1L3, SIRAL1, SIRAL2, SIRPA, SIRPB1, SIRPB2, SIRPB3P, SIRPD, SIRPG, SIRPG-AS1, SIRT1, SIRT2, SIRT3, SIRT4, SIRT5, SIRT6, SIRT7, SIT1, SIVA1, SIX1,
SIX2, SIX3, SIX3-AS1, SIX4, SIX5, SIX6, SKA1, SKA2, SKA3, SKAP1, SKAP2, SKI, SKIC2, SKIC3, SKIC8, SKIDA1, SKIL, SKOR1, SKOR1-AS1, SKOR2, SKP1, SKP2, SLA, SLA2, SLAIN1,
SLAIN2, SLAMF1, SLAMF6, SLAMF7, SLAMF8, SLAMF9, SLBP, SLC10A1, SLC10A3, SLC10A4, SLC10A5, SLC10A5P1, SLC10A6, SLC10A7, SLC11A1, SLC11A2, SLC12A1, SLC12A2, SLC12A2-DT, SLC12A3, SLC12A4, SLC12A5, SLC12A5-AS1, SLC12A6, SLC12A7,
SLC12A8, SLC12A9, SLC12A9-AS1, SLC13A1, SLC13A2, SLC13A3, SLC13A4, SLC13A5, SLC14A1, SLC14A2, SLC15A1, SLC15A2, SLC15A3, SLC15A4, SLC16A1, SLC16A10, SLC16A11, SLC16A12, SLC16A12-AS1, SLC16A13, SLC16A14, SLC16A14P1, SLC16A1P1, SLC16A2, SLC16A3,
SLC16A4, SLC16A5, SLC16A6, SLC16A7, SLC16A8, SLC16A9, SLC17A2, SLC17A3, SLC17A5, SLC17A6, SLC17A7, SLC17A8, SLC17A9, SLC18A1, SLC18A2, SLC18A2-AS1, SLC18A3, SLC18B1, SLC19A1, SLC19A2, SLC19A3, SLC1A1, SLC1A2, SLC1A2-AS1, SLC1A2-AS2,
SLC1A3, SLC1A3-AS1, SLC1A4, SLC1A5, SLC1A6, SLC1A7, SLC20A1, SLC20A2, SLC22A11, SLC22A12, SLC22A14, SLC22A15, SLC22A16, SLC22A17, SLC22A2, SLC22A20P, SLC22A23, SLC22A24, SLC22A3, SLC22A31, SLC22A4, SLC22A5, SLC22A6, SLC22A7, SLC22A8,
SLC23A1, SLC23A2, SLC23A3, SLC24A1, SLC24A2, SLC24A3, SLC24A4, SLC25A1, SLC25A10, SLC25A11, SLC25A12, SLC25A13, SLC25A14, SLC25A15, SLC25A16, SLC25A17, SLC25A18, SLC25A19, SLC25A1P5, SLC25A2, SLC25A20, SLC25A21, SLC25A22, SLC25A23, SLC25A24,
SLC25A25, SLC25A26, SLC25A27, SLC25A28, SLC25A29, SLC25A3, SLC25A30, SLC25A31, SLC25A32, SLC25A33, SLC25A34, SLC25A35, SLC25A36, SLC25A37, SLC25A38, SLC25A39, SLC25A39P2, SLC25A3P1, SLC25A4, SLC25A40, SLC25A42, SLC25A43, SLC25A44, SLC25A45, SLC25A46,
SLC25A47, SLC25A48, SLC25A5, SLC25A5-AS1, SLC25A51, SLC25A51P4, SLC25A52, SLC25A53, SLC25A5P1, SLC25A5P5, SLC25A6, SLC25A6P6, SLC26A1, SLC26A10P, SLC26A11, SLC26A2, SLC26A3, SLC26A4, SLC26A5, SLC26A6, SLC26A7, SLC26A8, SLC26A9, SLC27A1, SLC27A2,
SLC27A3, SLC27A4, SLC27A5, SLC27A6, SLC28A1, SLC28A2-AS1, SLC29A1, SLC29A2, SLC29A3, SLC29A4, SLC2A1, SLC2A1-DT, SLC2A10, SLC2A11, SLC2A12, SLC2A13, SLC2A14, SLC2A2, SLC2A3, SLC2A4, SLC2A4RG, SLC2A5, SLC2A6, SLC2A8, SLC2A9,
SLC2A9-AS1, SLC30A1, SLC30A10, SLC30A2, SLC30A3, SLC30A4, SLC30A5, SLC30A6, SLC30A6-DT, SLC30A6P1, SLC30A7, SLC30A8, SLC30A9, SLC31A1, SLC31A2, SLC32A1, SLC33A1, SLC33A2, SLC34A1, SLC34A2, SLC34A3, SLC35A1, SLC35A2, SLC35A3, SLC35A4,
SLC35A5, SLC35B1, SLC35B2, SLC35B3, SLC35B4, SLC35C1, SLC35D1, SLC35D2, SLC35D3, SLC35D4, SLC35E1, SLC35E2B, SLC35E3, SLC35E4, SLC35F1, SLC35F2, SLC35F3, SLC35F4, SLC35F5, SLC35F6, SLC35G1, SLC35G2, SLC35G3, SLC35G4, SLC35G5,
SLC35H1, SLC36A1, SLC36A2, SLC36A3, SLC36A4, SLC37A1, SLC37A2, SLC37A3, SLC37A4, SLC38A1, SLC38A10, SLC38A11, SLC38A12, SLC38A2, SLC38A2-AS1, SLC38A3, SLC38A4, SLC38A4-AS1, SLC38A5, SLC38A6, SLC38A7, SLC38A8, SLC38A9, SLC39A1, SLC39A10,
SLC39A11, SLC39A12, SLC39A13, SLC39A13-AS1, SLC39A14, SLC39A3, SLC39A4, SLC39A5, SLC39A6, SLC39A7, SLC39A8, SLC39A9, SLC3A2, SLC40A1, SLC41A1, SLC41A2, SLC41A3, SLC41A3-AS1, SLC43A1, SLC43A2, SLC43A3, SLC44A1, SLC44A2, SLC44A3, SLC44A3-AS1,
SLC44A4, SLC45A1, SLC45A2, SLC45A3, SLC45A4, SLC45A4-AS1, SLC46A1, SLC46A2, SLC46A3, SLC47A1, SLC47A1P1, SLC47A2, SLC48A1, SLC49A3, SLC49A4, SLC4A1, SLC4A10, SLC4A11, SLC4A1AP, SLC4A1APP2, SLC4A2, SLC4A3, SLC4A4, SLC4A5, SLC4A7,
SLC4A8, SLC4A8-AS1, SLC50A1, SLC51A, SLC52A1, SLC52A2, SLC52A3, SLC5A1, SLC5A10, SLC5A11, SLC5A2, SLC5A3, SLC5A4, SLC5A4-AS1, SLC5A5, SLC5A6, SLC5A9, SLC60A1, SLC60A2, SLC60A2-DT, SLC61A1, SLC66A1, SLC66A1LP, SLC66A2, SLC66A3,
SLC67A1, SLC67A1-AS, SLC67A2, SLC68A1, SLC68A2P, SLC6A1, SLC6A11, SLC6A12, SLC6A12-AS1, SLC6A13, SLC6A15, SLC6A16, SLC6A17, SLC6A17-AS1, SLC6A18, SLC6A19, SLC6A2, SLC6A20, SLC6A3, SLC6A4, SLC6A5, SLC6A6, SLC6A7, SLC6A8, SLC6A9,
SLC71A1, SLC71A2, SLC71A3P, SLC75A1, SLC7A1, SLC7A10, SLC7A11, SLC7A11-AS1, SLC7A13, SLC7A14, SLC7A2, SLC7A3, SLC7A4, SLC7A5, SLC7A5-AS1, SLC7A5P1, SLC7A6, SLC7A6OS, SLC7A7, SLC7A8, SLC7A9, SLC8A1, SLC8A2, SLC8A3, SLC8B1,
SLC9A1, SLC9A2, SLC9A3, SLC9A3-OT1, SLC9A3P2, SLC9A3P3, SLC9A4, SLC9A5, SLC9A6, SLC9A7, SLC9A7P1, SLC9A8, SLC9A9, SLC9A9-AS1, SLC9B1, SLC9B2, SLC9C1, SLC9C2, SLC9D1, SLCO2A1, SLCO2B1, SLCO3A1, SLCO4A1, SLCO4A1-AS1, SLCO4C1,
SLCO5A1, SLCO5A1-AS1, SLCO6A1, SLEAR, SLF1, SLF2, SLFN11, SLFN12, SLFN12L, SLFN13, SLFN5, SLFNL1, SLFNL1-AS1, SLIRP, SLIRP-OT1, SLIT1, SLIT2, SLIT3, SLITRK2, SLITRK3, SLITRK4, SLITRK5, SLK, SLMAP, SLPI,
SLTM, SLU7, SLURP1, SLX4, SLX4IP, SLX9, SMAD1, SMAD1-AS1, SMAD1-AS2, SMAD2, SMAD3, SMAD3-AS1, SMAD4, SMAD5, SMAD6, SMAD7, SMAD9, SMAGP, SMAP1, SMAP2, SMARCA1, SMARCA2, SMARCA4, SMARCA5, SMARCAD1,
SMARCAD1-DT, SMARCAL1, SMARCB1, SMARCC1, SMARCC2, SMARCD1, SMARCD2, SMARCD3, SMARCE1, SMARCE1P5, SMASR, SMBD1P, SMC1A, SMC1B, SMC2, SMC3, SMC4, SMC5, SMC6, SMCHD1, SMCO1, SMCO2, SMCO4, SMCR5, SMCR8,
SMDT1, SMG1, SMG1P1, SMG1P3, SMG1P5, SMG5, SMG6, SMG7, SMG7-AS1, SMG8, SMG9, SMIM1, SMIM10, SMIM10L1, SMIM10L2A, SMIM10L2B, SMIM11P2, SMIM12, SMIM13, SMIM14, SMIM14-DT, SMIM15, SMIM15P2, SMIM17, SMIM19,
SMIM2-AS1, SMIM20, SMIM22, SMIM23, SMIM24, SMIM26, SMIM29, SMIM29-AS1, SMIM3, SMIM30, SMIM31, SMIM32, SMIM33, SMIM35, SMIM36, SMIM43, SMIM45, SMIM47, SMIM5, SMIM7, SMIM9, SMKR1, SMLR1, SMNDC1, SMO,
SMOC1, SMOC2, SMOX, SMPD1, SMPD2, SMPD3, SMPD4, SMPD4BP, SMPD4P1, SMPDL3A, SMPDL3B, SMR3B, SMS, SMTN, SMTNL2, SMU1, SMUG1, SMURF1, SMURF2, SMYD2, SMYD3, SMYD3-AS1, SMYD4, SMYD5, SNAI1,
SNAI2, SNAI3, SNAI3-AS1, SNAP23, SNAP25, SNAP25-AS1, SNAP29, SNAP47, SNAP91, SNAPC1, SNAPC2, SNAPC3, SNAPC4, SNAPC5, SNAPC5P1, SNAPIN, SNCA, SNCA-AS1, SNCAIP, SNCAIP-AS2, SNCB, SNCG, SND1, SND1-IT1, SNED1,
SNF8, SNHG1, SNHG10, SNHG11, SNHG12, SNHG15, SNHG16, SNHG17, SNHG18, SNHG19, SNHG20, SNHG21, SNHG25, SNHG26, SNHG28, SNHG29, SNHG3, SNHG31, SNHG32, SNHG33, SNHG35, SNHG4, SNHG5, SNHG7, SNHG8,
SNIP1, SNN, SNORA1, SNORA10, SNORA11B, SNORA11F, SNORA12, SNORA13, SNORA14B, SNORA16A, SNORA16B, SNORA17A, SNORA17B, SNORA18, SNORA1B, SNORA20B, SNORA21, SNORA21B, SNORA24, SNORA24B, SNORA26, SNORA30, SNORA33, SNORA36C, SNORA37,
SNORA38, SNORA3A, SNORA40, SNORA40B, SNORA44, SNORA48, SNORA48B, SNORA50C, SNORA51, SNORA54, SNORA57, SNORA58B, SNORA59A, SNORA5A, SNORA5B, SNORA5C, SNORA61, SNORA63, SNORA63B, SNORA63D, SNORA64, SNORA66, SNORA68, SNORA70, SNORA70B,
SNORA70D, SNORA70G, SNORA70J, SNORA71A, SNORA71C, SNORA71D, SNORA73, SNORA73A, SNORA73B, SNORA74B, SNORA74C-1, SNORA74C-2, SNORA74D, SNORA77B, SNORA78, SNORA7A, SNORA8, SNORA80B, SNORA80D, SNORA81, SNORA84, SNORA9, SNORC, SNORD10, SNORD100,
SNORD101, SNORD104, SNORD105, SNORD11, SNORD110, SNORD113-9, SNORD114-13, SNORD114-5, SNORD115-1, SNORD115-10, SNORD115-12, SNORD115-15, SNORD115-16, SNORD115-18, SNORD115-19, SNORD115-2, SNORD115-22, SNORD115-23, SNORD115-25, SNORD115-26, SNORD115-28, SNORD115-32, SNORD115-33, SNORD115-35, SNORD115-36,
SNORD115-37, SNORD115-4, SNORD115-41, SNORD115-42, SNORD115-43, SNORD115-8, SNORD115-9, SNORD116-25, SNORD116-28, SNORD116-3, SNORD116-6, SNORD116-7, SNORD118, SNORD12, SNORD125, SNORD127, SNORD12C, SNORD13, SNORD13P3, SNORD14, SNORD14B, SNORD15A, SNORD15B, SNORD16, SNORD17,
SNORD18A, SNORD1A, SNORD1B, SNORD1C, SNORD2, SNORD21, SNORD23, SNORD24, SNORD25, SNORD26, SNORD27, SNORD32A, SNORD33, SNORD34, SNORD35A, SNORD35B, SNORD36A, SNORD36B, SNORD36C, SNORD37, SNORD38A, SNORD38B, SNORD3D, SNORD3G, SNORD3J,
SNORD3P1, SNORD41, SNORD42A, SNORD42B, SNORD43, SNORD45A, SNORD45B, SNORD45C, SNORD46, SNORD48, SNORD49A, SNORD4A, SNORD4B, SNORD5, SNORD50B, SNORD52, SNORD53, SNORD53B, SNORD54, SNORD55, SNORD58A, SNORD58B, SNORD59A, SNORD6, SNORD60,
SNORD61, SNORD63, SNORD63B, SNORD65B, SNORD65C, SNORD66, SNORD67, SNORD7, SNORD71, SNORD74B, SNORD83A, SNORD83B, SNORD84, SNORD88A, SNORD88B, SNORD89, SNORD93, SNORD95, SNORD96A, SNORD96B, SNORD99, SNPH, SNRK, SNRNP200, SNRNP25,
SNRNP27, SNRNP35, SNRNP40, SNRNP48, SNRNP70, SNRPA, SNRPA1, SNRPA1-DT, SNRPB, SNRPB2, SNRPC, SNRPD1, SNRPD2, SNRPD3, SNRPE, SNRPF, SNRPF-DT, SNRPG, SNRPGP12, SNRPGP14, SNRPN, SNTA1, SNTB1, SNTB1-AS2, SNTB2,
SNTG1, SNTG2, SNTG2-AS1, SNU13, SNUPN, SNURF, SNW1, SNX1, SNX10, SNX10-AS1, SNX11, SNX12, SNX13, SNX14, SNX15, SNX16, SNX17, SNX18, SNX18P1Y, SNX19, SNX19P4, SNX2, SNX20, SNX21, SNX22,
SNX24, SNX25, SNX25P1, SNX27, SNX29, SNX29P2, SNX2P1, SNX3, SNX30, SNX30-DT, SNX31, SNX32, SNX33, SNX4, SNX5, SNX6, SNX7, SNX8, SNX9, SNX9-AS1, SOAT1, SOAT2, SOBP, SOCS1, SOCS2,
SOCS2-AS1, SOCS3, SOCS3-DT, SOCS4, SOCS5, SOCS5P1, SOCS5P2, SOCS5P3, SOCS5P5, SOCS6, SOCS7, SOD1, SOD1P3, SOD2, SOD2P1, SOD3, SOFU1, SOHLH2, SON, SORBS1, SORBS2, SORBS2-AS1, SORBS3, SORCS1, SORCS2,
SORCS3, SORD, SORD2P, SORL1, SORL1-AS1, SORT1, SOS1, SOS2, SOST, SOWAHA, SOWAHB, SOWAHC, SOWAHCP5, SOWAHD, SOX1, SOX1-OT, SOX10, SOX11, SOX12, SOX13, SOX14, SOX15, SOX17, SOX18, SOX2,
SOX2-OT, SOX21, SOX21-AS1, SOX30, SOX4, SOX5, SOX5-AS1, SOX6, SOX7, SOX7-AS1, SOX8, SOX9, SOX9-AS1, SP1, SP100, SP110, SP140, SP140L, SP2, SP3, SP4, SP5, SP6, SP7, SP8,
SP9, SPA17, SPAAR, SPACA1, SPACA3, SPACA4, SPACA5, SPACA6, SPACA7, SPACA9, SPAG1, SPAG16, SPAG17, SPAG4, SPAG5, SPAG6, SPAG7, SPAG8, SPAG9, SPAM1, SPARC, SPARCL1, SPART, SPART-AS1, SPAST,
SPATA1, SPATA12, SPATA13, SPATA13-AS1, SPATA16, SPATA17, SPATA18, SPATA2, SPATA20, SPATA21, SPATA22, SPATA24, SPATA25, SPATA2L, SPATA3, SPATA3-AS1, SPATA31E1, SPATA31G1, SPATA31H1, SPATA32, SPATA33, SPATA4, SPATA41, SPATA6, SPATA6L,
SPATA7, SPATC1, SPATC1L, SPATS1, SPATS2, SPATS2L, SPC24, SPC25, SPCS1, SPCS2, SPCS3, SPCS3-AS1, SPDEF, SPDL1, SPDYA, SPDYC, SPECC1, SPECC1-DT, SPECC1L, SPECC1L-ADORA2A, SPEF1, SPEF2, SPEG, SPEM1, SPEM2,
SPEN, SPEN-AS1, SPESP1, SPG11, SPG21, SPHAR, SPHK1, SPHK2, SPHKAP, SPI1, SPIB, SPICE1, SPICP3, SPICP4, SPIDR, SPIN1, SPIN2A, SPIN2B, SPIN2P1, SPIN3, SPIN4, SPINDOC, SPINK1, SPINK13, SPINK2,
SPINK4, SPINK5, SPINK6, SPINK8, SPINT1, SPINT1-AS1, SPINT2, SPINT4, SPIRE1, SPIRE2, SPMAP2, SPMAP2L, SPMIP1, SPMIP2, SPMIP3, SPMIP4, SPMIP5, SPMIP6, SPMIP8, SPMIP9, SPN, SPNS1, SPNS2, SPNS3, SPO11,
SPOCD1, SPOCK1, SPOCK2, SPOCK3, SPON1, SPON2, SPOP, SPOPL, SPOUT1, SPP1, SPPL2A, SPPL2B, SPPL3, SPR, SPRED1, SPRED2, SPRED3, SPRING1, SPRING1P3, SPRR1B, SPRR2E, SPRR2G, SPRTN, SPRY1, SPRY2,
SPRY4, SPRYD3, SPRYD4, SPRYD7, SPSB1, SPSB3, SPSB4, SPTA1, SPTAN1, SPTB, SPTBN1, SPTBN2, SPTBN4, SPTBN5, SPTLC1, SPTLC1P4, SPTLC2, SPTLC3, SPTSSA, SPTSSB, SPTY2D1, SPX, SQLE, SQLE-DT, SQOR,
SQSTM1, SQSTM1P1, SRA1, SRARP, SRBD1, SRC, SRCAP, SRCAP-AS1, SRCIN1, SRD5A1, SRD5A2, SRD5A3, SRD5A3-AS1, SREBF1, SREBF2, SREK1, SREK1IP1, SRF, SRFBP1, SRGAP1, SRGAP2, SRGAP2B, SRGAP2C, SRGAP3, SRGN,
SRGNP1, SRI, SRI-AS1, SRL, SRM, SRMS, SRP14, SRP14-DT, SRP14P3, SRP19, SRP54, SRP68, SRP72, SRP72P2, SRP9, SRPK1, SRPK2, SRPK2P1, SRPK3, SRPRA, SRPRB, SRPX, SRPX2, SRR, SRRD,
SRRM1, SRRM1P1, SRRM2, SRRM2-AS1, SRRM3, SRRM4, SRRM4-AS1, SRRM5, SRRT, SRSF1, SRSF10, SRSF11, SRSF12, SRSF2, SRSF3, SRSF4, SRSF5, SRSF6, SRSF7, SRSF8, SRSF9, SRXN1, SS18, SS18L1, SS18L2,
SSB, SSBL5P, SSBP1, SSBP2, SSBP3, SSBP3P4, SSBP3P5, SSBP4, SSC4D, SSC5D, SSH1, SSH2, SSH3, SSMEM1, SSNA1, SSPN, SSPN-AS1, SSPOP, SSR1, SSR2, SSR3, SSR4, SSR4P1, SSRP1, SST,
SSTR2, SSTR3, SSTR4, SSTR5-AS1, SSU72, SSU72-AS1, SSU72P1, SSUH2, SSX2IP, SSX5, SSX9P, ST13, ST13P15, ST13P17, ST13P19, ST13P4, ST13P9, ST14, ST18, ST20, ST20-MTHFS, ST3GAL1, ST3GAL2, ST3GAL3, ST3GAL4,
ST3GAL5, ST3GAL6, ST6GAL1, ST6GAL2, ST6GALNAC1, ST6GALNAC2, ST6GALNAC3, ST6GALNAC4, ST6GALNAC5, ST6GALNAC6, ST6GALNAC6-1, ST7-AS1, ST7-AS2, ST7-OT4, ST7L, ST8SIA1, ST8SIA2, ST8SIA4, ST8SIA5, ST8SIA5-DT, ST8SIA6, STAB1, STAB2, STAC, STAC2,
STAC3, STAG1, STAG1-DT, STAG2, STAG3, STAG3L3, STAG3L4, STAG3L5P, STAM, STAM-DT, STAM2, STAMBP, STAMBPL1, STAP1, STAP2, STAR, STARD10, STARD13, STARD3, STARD3NL, STARD4, STARD4-AS1, STARD5, STARD6, STARD7,
STARD8, STARD9, STAT1, STAT2, STAT3, STAT4, STAT4-AS1, STAT5A, STAT5B, STAT6, STATH, STAU1, STAU2, STAU2-AS1, STBD1, STBD1P1, STC1, STC2, STEAP1, STEAP1B-AS1, STEAP2, STEAP2-AS1, STEAP3, STEAP3-AS1, STEAP4,
STEEP1, STIL, STIM1, STIM1-AS1, STIM2, STIM2-AS1, STIMATE, STIMATE-MUSTN1, STING1, STIP1, STK10, STK11, STK11IP, STK16, STK17A, STK17B, STK24, STK25, STK26, STK3, STK31, STK32A, STK32B, STK32C, STK33,
STK35, STK36, STK38, STK38L, STK39, STK4, STK4-DT, STK40, STKLD1, STMN1, STMN2, STMN3, STMN4, STMND1, STMP1, STN1, STOM, STOML1, STOML2, STOML3, STON1, STON1-GTF2A1L, STON2, STOX1, STOX2,
STPG1, STPG2, STPG3, STPG3-AS1, STPG4, STRA6, STRA8, STRADA, STRADB, STRAP, STRBP, STRIP1, STRIP2, STRN, STRN3, STRN4, STS, STT3A, STT3A-AS1, STT3B, STUB1, STUB1-DT, STUM, STX10, STX11,
STX12, STX16, STX16-NPEPL1, STX17, STX18, STX18-AS1, STX18P1, STX1A, STX1B, STX2, STX3, STX4, STX5, STX5-DT, STX6, STX7, STX8, STXBP1, STXBP2, STXBP3, STXBP4, STXBP5, STXBP5-AS1, STXBP5L, STXBP6,
STYK1, STYX, STYXL1, STYXL2, SUB1, SUCLA2, SUCLA2-AS1, SUCLG1, SUCLG2, SUCLG2-DT, SUCNR1, SUCO, SUDS3, SUFU, SUGCT, SUGP1, SUGP2, SUGT1, SUGT1-DT, SUGT1P1, SUGT1P3, SUGT1P4-STRA6LP, SUGT1P4-STRA6LP-CCDC180, SULF1, SULF2,
SULT1A1, SULT1A2, SULT1B1, SULT1C2, SULT1C4, SULT1E1, SULT2B1, SULT4A1, SULT6B1, SUMF2, SUMO1, SUMO2, SUMO3, SUMO4, SUN1, SUN2, SUN3, SUN5, SUOX, SUPT16H, SUPT16HP1, SUPT20H, SUPT20HL2, SUPT3H, SUPT4H1,
SUPT5H, SUPT6H, SUPT7L, SUPV3L1, SURF1, SURF2, SURF4, SURF6, SUSD1, SUSD2, SUSD2P1, SUSD3, SUSD4, SUSD5, SUSD6, SUV39H1, SUV39H2, SUZ12, SV2A, SV2B, SV2C, SVBP, SVEP1, SVIL, SVIL-AS1,
SVIP, SVOP, SVOPL, SWAP70, SWI5, SWSAP1, SWT1, SYAP1, SYBU, SYCE1, SYCE1L, SYCE2, SYCE3, SYCP1, SYCP2, SYCP2L, SYCP3, SYDE1, SYDE2, SYF2, SYK, SYMPK, SYN1, SYN2, SYN3,
SYNC, SYNCRIP, SYNCRIPP1, SYNDIG1, SYNDIG1L, SYNE1, SYNE2, SYNE3, SYNE3-AS1, SYNE4, SYNGAP1, SYNGR1, SYNGR2, SYNGR3, SYNGR4, SYNJ1, SYNJ2, SYNJ2BP, SYNJ2BP-COX16, SYNM, SYNPO, SYNPO2, SYNPO2L, SYNPO2L-AS1, SYNPR,
SYNRG, SYP, SYPL1, SYPL1P2, SYPL2, SYS1, SYS1-DBNDD2, SYT1, SYT10, SYT11, SYT12, SYT13, SYT14, SYT15, SYT15B, SYT16, SYT17, SYT2, SYT3, SYT4, SYT5, SYT6, SYT7, SYT8, SYT9,
SYT9-AS1, SYTL1, SYTL2, SYTL3, SYTL4, SYTL5, SYVN1, SZRD1, SZT2, TAAR6, TAB1, TAB2, TAB2-AS1, TAB3, TAC1, TAC3, TAC4, TACC1, TACC2, TACC3, TACO1, TACR1, TACR1-AS1, TACR2, TACR3,
TACR3-AS1, TACSTD2, TADA1, TADA2A, TADA2B, TADA3, TAF1, TAF10, TAF11, TAF11L12, TAF12, TAF13, TAF13P2, TAF15, TAF1A, TAF1A-AS1, TAF1B, TAF1C, TAF1D, TAF2, TAF3, TAF4, TAF4B, TAF5, TAF5L,
TAF5LP1, TAF6, TAF6L, TAF7, TAF7L, TAF8, TAF9, TAF9B, TAFA1, TAFA2, TAFA4, TAFA5, TAFA5-AS1, TAFAZZIN, TAGAP, TAGAP-AS1, TAGLN, TAGLN2, TAGLN3, TAL1, TALDO1, TAMALIN, TAMM41, TANAR, TANC1,
TANC2, TANGO2, TANGO6, TANK, TAOK1, TAOK2, TAOK3, TAP1, TAP2, TAPBP, TAPBPL, TAPT1, TAPT1-AS1, TARBP1, TARBP2, TARDBP, TARID, TARM1, TARS1, TARS2, TARS3, TAS1R1, TAS1R3, TAS2R1, TAS2R12P,
TAS2R13, TAS2R31, TAS2R38, TAS2R60, TASL, TASOR, TASOR2, TASP1, TAT-AS1, TATDN1, TATDN2, TATDN2P1, TATDN3, TAX1BP1, TAX1BP1-AS1, TAX1BP3, TBATA, TBC1D1, TBC1D10A, TBC1D10B, TBC1D10C, TBC1D12, TBC1D13, TBC1D14, TBC1D15,
TBC1D16, TBC1D17, TBC1D19, TBC1D2, TBC1D20, TBC1D22A, TBC1D22B, TBC1D23, TBC1D24, TBC1D25, TBC1D26, TBC1D28, TBC1D29P, TBC1D2B, TBC1D30, TBC1D31, TBC1D32, TBC1D3JP, TBC1D3P1-DHX40P1, TBC1D3P6, TBC1D3P7, TBC1D4, TBC1D5, TBC1D8, TBC1D8-AS1,
TBC1D8B, TBC1D9, TBC1D9-AS1, TBC1D9B, TBCA, TBCB, TBCC, TBCCD1, TBCD, TBCEL, TBCK, TBILA, TBK1, TBKBP1, TBL1X, TBL1XR1, TBL1Y, TBL1YP1, TBL2, TBL3, TBP, TBPL1, TBPL2, TBR1, TBX1,
TBX10, TBX15, TBX18, TBX18-AS1, TBX19, TBX2, TBX20, TBX21, TBX3, TBX4, TBX5, TBX5-AS1, TBX6, TBXA2R, TBXAS1, TBXT, TC2N, TCAF1, TCAIM, TCAM1P, TCAP, TCEA1, TCEA1P4, TCEA2, TCEA3,
TCEAL1, TCEAL2, TCEAL3, TCEAL4, TCEAL4P1, TCEAL8, TCEAL9, TCEANC, TCEANC2, TCERG1, TCERG1L, TCF12, TCF15, TCF19, TCF20, TCF24, TCF25, TCF3, TCF4, TCF7, TCF7L1, TCF7L1-IT1, TCF7L2, TCFL5, TCHHL1,
TCHP, TCIRG1, TCL1A, TCL1B, TCN1, TCN2, TCOF1, TCP1, TCP10L, TCP10L3, TCP11, TCP11L1, TCP11L2, TCP1P2, TCP1P3, TCTA, TCTN1, TCTN2, TCTN3, TDG, TDH, TDH-AS1, TDO2, TDP1, TDP2,
TDRD1, TDRD10, TDRD12, TDRD15, TDRD3, TDRD5, TDRD6, TDRD6-AS1, TDRD7, TDRD9, TDRG1, TDRKH, TDRKH-AS1, TDRP, TEAD1, TEAD2, TEAD3, TEAD4, TEC, TECPR1, TECPR2, TECR, TECRP2, TECTB, TEDC1,
TEDC2, TEDC2-AS1, TEDDM1, TEF, TEFM, TEK, TEKT1, TEKT2, TEKT3, TEKT4, TEKT4P3, TEKT5, TEKTIP1, TEKTL1, TELO2, Telomerase-vert, TEN1, TEN1-CDK3, TENM2, TENM3, TENM4, TENM4-AS1, TENT2, TENT4A, TENT4B,
TENT5A, TENT5B, TENT5C, TENT5C-DT, TENT5D, TEP1, TEPSIN, TERB1, TERB2, TERC, TERF1, TERF2, TERLR1, TERT, TES, TESC, TESK1, TESK2, TESMIN, TESPA1, TET1, TET2, TET3, TEX10, TEX101,
TEX11, TEX12, TEX13C, TEX14, TEX14BP, TEX15, TEX19, TEX2, TEX22, TEX26, TEX26-AS1, TEX26-AS2, TEX261, TEX264, TEX28, TEX29, TEX30, TEX35, TEX36, TEX36-AS1, TEX38, TEX41, TEX44, TEX46, TEX48,
TEX51, TEX52, TEX53, TEX54, TEX55, TEX56P, TEX9, TF, TFAM, TFAP2A, TFAP2C, TFAP2D, TFAP2E, TFAP2E-AS1, TFAP4, TFB1M, TFB2M, TFB2MP1, TFCP2, TFCP2L1, TFDP1, TFDP2, TFDP3, TFE3, TFEB,
TFEC, TFF1, TFF2, TFF3, TFG, TFGP1, TFIP11, TFIP11-DT, TFPI, TFPI2, TFPT, TFR2, TFRC, TG, TGDS, TGFA, TGFA-IT1, TGFB1, TGFB1I1, TGFB2, TGFB3, TGFBI, TGFBR1, TGFBR2, TGFBR3,
TGFBR3L, TGFBRAP1, TGIF1, TGIF2, TGIF2-RAB5IF, TGILR, TGM1, TGM2, TGM5, TGM6, TGOLN2, TGS1, TH, TH2LCRR, THADA, THAP1, THAP10, THAP11, THAP12, THAP12P10, THAP12P3, THAP12P5, THAP12P8, THAP2, THAP3,
THAP3P1, THAP4, THAP5, THAP6, THAP7, THAP7-AS1, THAP8, THAP9, THAP9-AS1, THBD, THBS1, THBS2, THBS3, THBS3-AS1, THBS4, THBS4-AS1, THEM4, THEM5, THEM6, THEMIS, THEMIS2, THG1L, THNSL1, THNSL2, THOC1,
THOC2, THOC3, THOC5, THOC6, THOC7, THOP1, THPO, THRA, THRAP3, THRAP3P1, THRB, THSD1, THSD4, THSD7A, THSD7B, THTPA, THUMPD1, THUMPD2, THUMPD3, THUMPD3-AS1, THY1, THYN1, TIA1, TIAL1, TIALD,
TIAM1, TIAM1-AS1, TIAM2, TICAM1, TICAM2, TICRR, TIE1, TIFA, TIFAB, TIFAB-AS1, TIGAR, TIGD1, TIGD2, TIGD3, TIGD4, TIGD5, TIGD6, TIGD7, TIGIT, TILRLS, TIMCC, TIMELESS, TIMM10, TIMM10B, TIMM13,
TIMM17A, TIMM17B, TIMM21, TIMM22, TIMM23, TIMM23B, TIMM29, TIMM44, TIMM50, TIMM8A, TIMM8B, TIMM9, TIMMDC1, TIMP1, TIMP2, TIMP3, TINAGL1, TINCR, TINF2, TIPARP, TIPE1, TIPE2, TIPE3, TIPIN, TIPRL,
TIRAP, TIRAP-AS1, TJAP1, TJP1, TJP2, TJP3, TK1, TK2, TKFC, TKT, TKTL1, TKTL2, TLCD1, TLCD2, TLCD3A, TLCD3B, TLCD4, TLCD4-RWDD3, TLCD5, TLDC2, TLE1, TLE1-DT, TLE2, TLE3, TLE4,
TLE5, TLE6, TLE7, TLK1, TLK2, TLK2P1, TLL1, TLL2, TLN1, TLN2, TLN2-AS2, TLNRD1, TLR1, TLR10, TLR3, TLR4, TLR5, TLR6, TLR9, TLX1, TLX1NB, TLX2, TM2D1, TM2D2, TM2D3,
TM4SF1, TM4SF1-AS1, TM4SF18, TM4SF18-AS1, TM4SF19, TM4SF19-AS1, TM4SF4, TM4SF5, TM6SF1, TM6SF2, TM7SF2, TM7SF3, TM9SF1, TM9SF2, TM9SF3, TM9SF4, TMA16, TMA7, TMA7B, TMBIM1, TMBIM4, TMBIM6, TMC1, TMC2, TMC3

Factor: RUNX1 (RUNX family transcription factor 1)
